GO term: regulation of presynaptic cytosolic calcium ion concentration
Species: Xenopus tropicalis
Database: Gene Ontology annotations
Description: Any process that regulates the concentration of calcium in the presynaptic cytosol.
Identifier: GO:0099509
Synonyms: regulation of presynaptic cytosolic calcium levels
Parent terms: is a regulation of cytosolic calcium ion concentration; is a neuron cellular homeostasis
Aspect: biological process
Evidence codes: IBA biological aspect of ancestor

Genes annotated directly (2):
- kcnh1 (potassium voltage-gated channel subfamily H member 1): involved in, IBA
- sv2b (synaptic vesicle glycoprotein 2B): involved in, IBA
